Gene list: RAB1A
Organism: Homo sapiens
Source: Harmonizome dataset MSigDB Cancer Gene Co-expression Modules
Set type: co-expressed gene
Association: gene-gene associations by co-expression of genes across collections of microarray samples
Measurement: gene expression by microarray or RNA-seq
RAB1A, member RAS oncogene family. This gene encodes a member of the Ras superfamily of GTPases. Members of the gene family cycle between inactive GDP-bound and active GTP-bound forms. This small GTPase controls vesicle traffic from the endoplasmic reticulum to the Golgi apparatus. Multiple alternatively spliced transcript variants have been identified for this gene which encode different protein isoforms. [provided by RefSeq, Oct 2008] (NCBI Entrez Gene Database, 5861)
Link: http://www.broadinstitute.org/gsea/msigdb/cards/MORF_RAB1A

Genes (194):
ABR, ACTN4, AP2M1, AP3S1, ARCN1, AREL1, ARF3, ARF4, ARF5, ARFGAP2, ARFGEF1, ARPC4, ARPC5, ATG9A, ATOX1, ATP6AP2, ATP6V0D1, ATP6V1F, ATXN2, B4GALT3, BCAP31, BECN1, BLOC1S1, BRD3, BZW1,
C1D, CALM2, CANX, CAPZA1, CAPZB, CDK16, CENPB, CIB1, CLN3, CLTC, CNBP, CNIH1, CNOT3, COIL, COPB2, COPS5, COPS6, COX4I1, COX5B, COX6A1, COX7A2L, COX8A, CSNK1D, CSNK1G2, CTDNEP1,
CUX1, DCTN2, DDB1, DHRS1, DNPEP, DPM1, DRG1, DUSP11, DYNC1I2, EBAG9, EIF2B2, ENSA, ESS2, ETF1, FAM89B, FBXW11, GAA, GANAB, GFUS, GLG1, GMFB, GORASP2, GPAA1, HACL2, HADHB,
HTATSF1, HUWE1, ILF2, IST1, JTB, KARS1, KDELR1, KDM2A, KHDRBS1, LAMP2, LASP1, LEPR, MARCHF7, MDH1, MEA1, METAP1, MKRN1, MORC3, MORF4L2, MRPL28, MRPL9, MYL12A, MYL12B, NELFB, NUBP1,
NUP62, OTUB1, P4HB, PDAP1, PEX11B, PGK1, PHF3, PICALM, PIGC, PMM2, POLR2A, POR, PPP1R11, PPP1R7, PPP2R1A, PPP2R5E, PRKAG1, PRKAR1A, PRKCSH, PRPF4, PSMB4, PSMB6, PSMC2, PTPN1, PUF60,
PWP1, RAB1A, RAB5A, RAB5B, RAB6A, RABAC1, RAC1, RAD21, RAD23B, RAE1, RAF1, RBCK1, RHEB, RNF103, RPL36AL, RPN2, RPRD2, RTN4, RXRA, SDHC, SEC22B, SEC61B, SEC61G, SEPHS2, SERP1,
SHMT1, SLC25A36, SLC4A2, SLC9A1, SMAD2, SMNDC1, SPCS2, SSR1, SSR2, STX4, SUMO1, SUMO2, SUMO3, TADA3, TAF9, TERF2IP, TIAL1, TMBIM6, TMED2, TMEM59, TMSB10, TOP1P2, TOR1AIP1, TPR, TUG1,
UBA1, UBE2A, UBE2E3, UBR5, UBXN4, VAMP3, VGLL4, VPS9D1, WBP2, WHR1, XPC, XPO6, YWHAB, YWHAZ, ZC3H3, ZFTRAF1, ZNF410, ZNHIT1, ZZZ3
